Supratentorial primitive neuroectodermal tumor
Homo sapiens, Enrichr library Rare Diseases GeneRIF ARCHS4 Predictions

Set type: genes associated with a disease
Resource: https://www.ncbi.nlm.nih.gov/gene/about-generif

Genes (200):
ABL1, ACTN1, ACTN4, ADAM15, ADAM9, AGRN, AHCY, AKT1, AMOTL2, ANKRD52, AP2M1, AP3D1, APH1A, APP, ARHGAP35, ARHGEF17, ATN1, BCAR1, BLTP2, BSG, C1QL1, CAD, CANX, CAVIN1, CCAR2,
CCN1, CD151, CDC42BPB, CDC42EP1, CDC42EP4, CDK2AP1, CENPB, CHPF, CHST3, CLIC4, CLIP2, CLUH, CNOT12, COL16A1, COL6A1, CRTAP, CTNNA1, CTNND1, DAB2IP, DAG1, DBN1, DDB1, DDR1, DDX54, DOCK1,
DVL3, EHD2, EIF3B, EIF3C, EIF4G1, EIF4H, EIF5A, EPAS1, EPHB4, ERF, EXOC7, FADS2, FAM168B, FGFR1, FKBP10, FSCN1, FUBP3, GALNT2, GANAB, GAPDH, GCN1, GFAP, GIPC1, GOLM1, GPC1,
GPR107, GTF2I, GTF3C1, HDGF, HDLBP, HEG1, HNRNPUL1, ICMT, IGFBP2, ILF3, INCENP, INF2, INPPL1, INTS1, ITGB5, KDELR2, KHSRP, KIRREL1, LAMB1, LAMB2, LAMC1, LGALS3BP, LLGL1, LMNA, LMNB2,
LRIG1, LRP1, LRP4, LRP5, LRRC59, LZTS2, MAP4, MLEC, MPRIP, MRC2, MTA1, MTSS2, MXRA8, MYBBP1A, MYO1C, MYOF, NACC1, NCLN, NCOR2, NDST1, NELFB, NFATC4, NFE2L1, NFIX, NIBAN2,
NOTCH3, OSMR, P4HB, PCDHGC3, PDIA4, PES1, PFKP, PKM, PLCB3, PLCD3, PLOD1, PLXNB2, PPP5C, PRPF19, PRRC2A, PSMD3, PTBP1, PTK7, PTMS, PTPA, PTPN11, PTPRK, PTPRS, PTTG1IP, RAD23B,
RARG, RCN1, SCAF1, SCARA3, SCRIB, SDF4, SEC61A1, SELENON, SENP3, SEPTIN2, SERPINH1, SH3BP4, SH3PXD2B, SHC1, SLC12A4, SLC39A1, SLC39A7, SLC4A2, SMG5, SMPD4, SND1, SNX33, SPARC, SSRP1, SURF4,
SYDE1, TAOK2, TCF3, TEAD1, TEAD2, TIMP2, TNFRSF12A, TPM4, TRAF7, TRIM28, TRIO, TRIP6, TTYH3, U2AF2, UBA1, USP5, VARS1, VCP, VEGFA, VIM, WDR5, WDR6, YAP1, YKT6, ZC3H7B
